SGK1-IN-1
Homo sapiens, Probes & Drugs

Targets (4):
- CYP3A4 (cytochrome P450 family 3 subfamily A member 4): biochemical pActivity 4.54
- SGK1 (serum/glucocorticoid regulated kinase 1): inhibitor; biochemical pActivity 9.0; cellular pActivity 6.16
- SGK2 (serum/glucocorticoid regulated kinase 2): inhibitor; biochemical pActivity 6.89
- SGK3 (serum/glucocorticoid regulated kinase family member 3): inhibitor; biochemical pActivity 5.51
